GO term: protein farnesyltransferase activity
Species: Mus musculus
Database: Gene Ontology annotations
Description: Catalysis of the reaction: L-cysteinyl-[protein] + (2E,6E)-farnesyl diphosphate = S-(2E,6E)-farnesyl-L-cysteinyl-[protein] + diphosphate.
Identifier: GO:0004660
Synonyms: protein-cysteine farnesyltransferase activity
Parent terms: is a protein prenyltransferase activity
Aspect: molecular function
Evidence codes: EXP inferred from experiment; IBA biological aspect of ancestor; IDA direct assay; IEA electronic annotation; IMP mutant phenotype; ISO sequence orthology; ISS sequence or structural similarity

Genes annotated directly (2):
- Fnta (farnesyltransferase, CAAX box, alpha): contributes to, IMP (part of CAAX-box protein maturation) PMID:33098528; IBA; ISO; IEA | enables, IDA PMID:14622576; IEA; ISS; ISO
- Fntb (farnesyltransferase, CAAX box, beta): contributes to, IMP (part of CAAX-box protein maturation) PMID:33098528; IBA; ISO | enables, EXP PMID:21520375; IEA; ISS; ISO
